Organism: Xenopus laevis
Source: Gene Ontology annotations
Aspect: biological process
Evidence codes: ISS sequence or structural similarity

Genes annotated directly (2):
- foxk2.L (forkhead box K2 L homeolog): acts upstream of or within, ISS
- foxo3.L (forkhead box O3 L homeolog): acts upstream of or within, ISS

Further genes annotated to more specific terms (23):
pex2.L, rragd.S, cartptl.S, impact.L, cartpt.L, wdr45.S, rnf152.S, asns.L, nprl3.L, kics2.L, wipi2.L, rragd.L, cartptl.L, eif2ak4.L, rragc.S, MGC145330.S, wdr45b.S, foxo1.L, wipi1.S, rnf152.L, samtor.S, eif2s1.S, MGC145330.L

GO term: response to starvation
Any process that results in a change in state or activity of a cell or an organism (in terms of movement, secretion, enzyme production, gene expression, etc.) as a result of a starvation stimulus, deprivation of nourishment.
Identifier: GO:0042594
Parent terms: is a response to stress; is a response to nutrient levels
Child terms with annotated genes: cellular response to starvation (22); response to amino acid starvation (12)
